Compound: CENISERTIB
Species: Homo sapiens
Database: Probes & Drugs

Targets (4):
- AURKA (aurora kinase A): inhibitor
- AURKB (aurora kinase B): inhibitor; biochemical pActivity 7.71
- AURKC (aurora kinase C): inhibitor
- KDR (kinase insert domain receptor): inhibitor; biochemical pActivity 7.02; cellular pActivity 7.72
